# regulation of voltage-gated calcium channel activity (GO:1901385)

Organism: Danio rerio
Source: FishEnrichr library GO Biological Process 2018
Set type: genes annotated to a Gene Ontology biological process

Genes (11):
drd4-rs, cacnb2b, drd4a, cacnb1, cacnb2a, stac3, cacnb3a, drd3, cacnb4a, cacnb4b, cacnb3b
